# BCL10

Organism: Homo sapiens
Source: Harmonizome dataset Pathway Commons Protein-Protein Interactions
Set type: interacting protein
Association: protein-protein associations from low-throughput or high-throughput protein-protein interaction data
Measurement: association by data aggregation

B-cell CLL/lymphoma 10. This gene was identified by its translocation in a case of mucosa-associated lymphoid tissue (MALT) lymphoma. The protein encoded by this gene contains a caspase recruitment domain (CARD), and has been shown to induce apoptosis and to activate NF-kappaB. This protein is reported to interact with other CARD domain containing proteins including CARD9, 10, 11 and 14, which are thought to function as upstream regulators in NF-kappaB signaling. This protein is found to form a complex with MALT1, a protein encoded by another gene known to be translocated in MALT lymphoma. MALT1 and this protein are thought to synergize in the activation of NF-kappaB, and the deregulation of either of them may contribute to the same pathogenetic process that leads to the malignancy. [provided by RefSeq, Jul 2008] (NCBI Entrez Gene Database, 8915)

Genes (60):
- AKT1 (AKT serine/threonine kinase 1)
- ATM (ATM serine/threonine kinase)
- BCL3 (BCL3 transcription coactivator)
- BIRC2 (baculoviral IAP repeat containing 2)
- BIRC3 (baculoviral IAP repeat containing 3)
- BTRC (beta-transducin repeat containing E3 ubiquitin protein ligase)
- CAMK2G (calcium/calmodulin dependent protein kinase II gamma)
- CARD10 (caspase recruitment domain family member 10)
- CARD11 (caspase recruitment domain family member 11)
- CARD14 (caspase recruitment domain family member 14)
- CARD19 (caspase recruitment domain family member 19)
- CARD9 (caspase recruitment domain family member 9)
- CASP8 (caspase 8)
- CASP9 (caspase 9)
- CDK9 (cyclin dependent kinase 9)
- CHUK (component of inhibitor of nuclear factor kappa B kinase complex)
- COPS5 (COP9 signalosome subunit 5)
- CSNK1A1 (casein kinase 1 alpha 1)
- DPP4 (dipeptidyl peptidase 4)
- ELAVL1 (ELAV like RNA binding protein 1)
- FYB1 (FYN binding protein 1)
- H2BC7 (H2B clustered histone 7)
- IKBKB (inhibitor of nuclear factor kappa B kinase subunit beta)
- IKBKG (inhibitor of nuclear factor kappa B kinase regulatory subunit gamma)
- IL15RA (interleukin 15 receptor subunit alpha)
- IRAK1 (interleukin 1 receptor associated kinase 1)
- KRT33B (keratin 33B)
- MALT1 (MALT1 paracaspase)
- MAP2K7 (mitogen-activated protein kinase kinase 7)
- MAP3K7 (mitogen-activated protein kinase kinase kinase 7)
- MAPK9 (mitogen-activated protein kinase 9)
- MIB2 (MIB E3 ubiquitin protein ligase 2)
- NFKBIA (NFKB inhibitor alpha)
- NHERF1 (NHERF family PDZ scaffold protein 1)
- NLRC4 (NLR family CARD domain containing 4)
- NRF1 (nuclear respiratory factor 1)
- PELI2 (pellino E3 ubiquitin protein ligase family member 2)
- PRKCQ (protein kinase C theta)
- PRRG4 (proline rich and Gla domain 4)
- PYCARD (PYD and CARD domain containing)
- RIPK2 (receptor interacting serine/threonine kinase 2)
- RNF168 (ring finger protein 168)
- RNF8 (ring finger protein 8)
- RPS27A (ribosomal protein S27a)
- SLC20A1 (solute carrier family 20 member 1)
- SOCS3 (suppressor of cytokine signaling 3)
- SRSF1 (serine and arginine rich splicing factor 1)
- TLR4 (toll like receptor 4)
- TNFRSF10A (TNF receptor superfamily member 10a)
- TNFRSF1A (TNF receptor superfamily member 1A)
- TRADD (TNFRSF1A associated via death domain)
- TRAF2 (TNF receptor associated factor 2)
- TRAF6 (TNF receptor associated factor 6)
- UBC (ubiquitin C)
- UBE2N (ubiquitin conjugating enzyme E2 N)
- UBE2V1 (ubiquitin conjugating enzyme E2 V1)
- UBE2V2 (ubiquitin conjugating enzyme E2 V2)
- USHBP1 (USH1 protein network component harmonin binding protein 1)
- USP9X (ubiquitin specific peptidase 9 X-linked)
- XIAP (X-linked inhibitor of apoptosis)

Link: http://www.ncbi.nlm.nih.gov/gene/8915
